Phenotype: chemosensory ventral triple row bristle
Species: Drosophila melanogaster
Database: FlyBase phenotype annotations (phenotypic class, or the anatomical structure affected)
Description: Multiply innervated, recurved chemosensory bristle of the ventral row of triple row wing sensilla (Hartenstein and Posakony, 1989).
Identifier: FBbt:00004335
Parent terms: is a mechanosensory chaeta; is a wing margin taste bristle; is a ventral triple row bristle

Genes whose perturbation gives this phenotype (8):
- br (broad): br<npr-3> (somatic clone) PMID:16267093
- ct (cut): ct<6> PMID:8812116
- dally (division abnormally delayed): dally<80> PMID:15647319
- Delta (delta): Delta<RevF10> PMID:8600026
- hry (hairy): hry<1> PMID:8491195
- l(2)gl (lethal (2) giant larvae): l(2)gl<4> PMID:7589802
- neur (neuralized): neur<A101> (somatic clone, increased number) PMID:11180964
- Poxn (Pox neuro): Poxn<68> PMID:9183748; Poxn<70> PMID:9183748
